Relations of Homo sapiens RTL10 in MSigDB transcription factor motif sets, through Pathway Commons

RTL10 has its expression controlled by AR; CDX2; ETS2; GATA1; HOXA9; LEF1; MEIS1; NR3C1; POU2F1; POU3F1; POU6F1; TCF3.